Organism: Homo sapiens
Source: Harmonizome dataset TISSUES Text-mining Tissue Protein Expression Evidence Scores
Set type: tissue
Association: protein-tissue associations from automated text-mining of biomedical literature
Measurement: association by text-mining

Genes (1646):
TH, FOS, BDNF, NPY, CHAT, CRH, PVALB, POMC, ACHE, HTR1A, DRD2, NPS, GNRH1, GRIN2B, CALB1, NGF, SST, GRIA1, GAD2, PDYN, CREB1, LEP, TAC1, HCRT, DCX,
GFAP, SYP, RBFOX3, GRIN2A, CALB2, CNR1, CA4, CCK, SLC6A4, PENK, TRH, NTS, GRM5, CHRNA4, CASP3, MAPT, AVP, NR3C1, MAP2, OPRM1, GAD1, GAL, MAOB, CORT, APP,
GRM1, HTT, AANAT, RELN, GDNF, GABBR1, COMT, AGRP, SOD2, INS, SYN1, CALM2, CALM1, CALM3, MAOA, APOE, SLC18A2, BCHE, NES, PSEN1, GHRL, GRM2, TPH1, DDC, SLC1A2,
LEPR, CDK5, PRL, ADCY2, GHRH, CRHR1, ESR1, PER2, NTF3, SLC17A7, DBH, CAMK2G, AKT1, IL1B, JUN, SMUG1, SLC17A6, MARCHF7, VIP, CA1, NGFR, ADCYAP1, GRIA2, ADORA1, FOSB,
MGAM, BAX, DNAH8, GPX1, GPX4, ASMT, GPX5, PRNP, CARTPT, MC4R, VIM, FGF2, NR3C2, PPP1R1B, SHH, CAT, GAP43, MEA1, OXT, SLC6A1, AIF1, ENO2, GRIA4, GLUL, EIF4G2,
DAD1, GRIK1, SLC1A3, MBP, DLG4, DNTT, HTR3A, IGF1, HOMER1, HSPA4, PAX6, PNOC, BACE1, ARC, GYPE, MECP2, GPHN, PORCN, DECR1, NTF4, ADORA2A, CA13, ESR2, MAP4, SDF4,
TACR1, SLC32A1, SLC6A2, CLOCK, HTR2C, OXTR, NRGN, TAP1, EGR1, GDF5, DRD3, NCAM1, SLC18A3, GSK3B, DRD4, CNTF, FMR1, OTX2, ABAT, NRG1, NDUFB11, CRY1, MTOR, EMX1, PYY,
EMX2, LRRK2, PNMT, FOXG1, TNF, DISC1, PTGS2, TBR1, LHB, GRP, OLIG2, GRIN2C, GLB1, GHSR, HCN1, OPN4, SYT1, RICTOR, DRD1, UCN, AQP4, CGA, ASCL1, GRM7, ALB,
PHF1, GJD2, PAFAH1B1, GCG, PPP1R9B, KISS1R, MAP1B, CCKBR, CALCA, HNMT, SLC6A3, AR, STAT3, FAAH, CAMK2A, GRM4, PSENEN, MME, PER1, EIF2AK3, IL6, SNCA, SPG11, GLS2, GRIN2D,
PDE10A, TSPO, CRHR2, KARS1, SCN8A, GRN, GRIA3, HDC, KISS1, ACE, DBN1, CCKAR, PICK1, S100B, MAPK8, GSR, FGF8, HCRTR1, RTN4, MNX1, GCH1, NEFH, PRLH, HRH3, SRC,
OPRL1, TARDBP, TP53, SIX3, ADA, NEUROD1, MAPK3, NKX2-1, FYN, TPH2, CRY2, IGKV1-17, FGF1, SEMA3A, MC3R, GUCY2C, NPR1, GALR2, GCDH, DPYSL2, NOTCH1, RGS4, H3-3B, H3-3A, HMOX1,
ACTB, DNM2, ACTG1, H3-7, NSF, NTN1, BCS1L, DLX1, NLGN1, GRIN1, CTBS, PTPA, PITX3, NPPA, C9orf72, HCN2, GLS, PTK7, SLC17A8, FTH1, RPIA, FTL, BCL2L1, NOS3, PLA2G1B,
VGF, L1CAM, CA3, TUBA1A, SOCS3, MARCKS, HRH1, INSR, EPHB3, CREM, ERBB4, PANK2, SCN1A, FGFR1, CAMK4, EDA, VLDLR, CNOT2, PCNA, CAMK2B, SIM1, NEFM, ADRA2A, PLAT, MFGE8,
GAPDH, RNASEH2A, PRKN, CSN1S1, HDAC9, AIFM1, DTNBP1, NEUROG2, LGI1, BCL2, KCNQ2, NT5E, DLG3, NRTN, PSEN2, SNAP25, CA14, BSN, GNRHR, SYN3, SAG, OTX1, EPHA4, KCNC1, NPFF,
SCN3A, ASIC1, GNA15, ZIC2, SCG2, GSX2, CASP9, GALR1, PTPRZ1, GALP, GNA11, FOXP2, ICAM5, CAST, SLC1A1, KCNA1, RLN3, TRIM37, MCHR1, NOL3, PARP1, CDC42, TRPV1, SYN2, CPE,
STMN2, HPCA, EN1, EHMT1, SNCB, PTN, GBX2, RAC1, IDE, RTN4R, NCAN, TNR, CNP, MAPK14, ADCY8, PREP, NPBWR1, RAC3, FUS, LHX6, PDE4A, RAB3A, SIRT1, CDH2, FEZF2,
ODC1, GJA1, ATXN3, SV2A, NPAS2, DLG1, NPW, LSAMP, SRR, COX5A, NRCAM, PTEN, REN, TACR3, NF1, PTGDS, NUCB2, MMP9, KCNA2, CA12, NGB, PPARG, UCN3, TECTA, LHX2,
STX1A, FABP7, NPAS4, SNAP23, CASP8, GRM8, SHANK3, DIO2, ADCY1, PTPN11, PTPRD, PPY, KNG1, TJP1, CTSD, GNRH2, ALPP, ISL1, ALPL, PGR, YWHAQ, RHO, GSTA4, NPY5R, DBI,
GSTA2, ALPG, SULT2A1, EFNA5, NPTX2, IL1A, PTH2, CHRM1, SATB2, TNC, GSTA3, GSTA1, CBS, CHRM2, GRIP1, MGP, PINK1, LRP8, SYT4, GRIK4, FKBP5, CD68, NEFL, CPLX2, ITPR1,
HSPA8, KCNMA1, EPHA5, P2RX7, FN1, GRM3, PTPN12, SERPINA6, PROK2, PER3, LAP3, KCNA4, EGR3, ADNP, RORB, NR5A1, TF, MMD, HK1, SPG7, NOS1, DNM1, VAMP2, GAST, SHANK1,
DLX5, NTRK2, UBE3A, CPLX1, CTSB, DES, GLI3, ANK3, CP, GPER1, CA2, SP6, FABP3, OPRK1, CNTN2, TGFB1, INA, ALDH5A1, NMU, NEUROD2, JAK2, RXFP3, SLC16A7, NR4A2, HES5,
SSTR2, SLC30A3, EN2, HSD11B2, ATP13A2, SEMA3F, NMUR2, CS, NLGN2, MAG, CARD17P, GNAQ, LHX5, KCNQ3, KCNN3, SLC12A6, PTH, UCN2, SOX2, CRMP1, EDN1, UCP2, CRX, DPYSL3, RYR1,
UCP1, NTSR1, DAO, PEBP1, HOMER2, RASGRF1, NPY2R, IAPP, NLGN3, ADRA2C, CLU, CAMP, ITGAM, CSTB, HESX1, SUCLG2, ADAMTS2, EFNB3, ROBO2, DMD, ADAM10, NFKBIZ, KCNC2, RGS2, TSC2,
CHGA, CREBBP, MAP3K11, KCNJ11, TRPC5, DHX9, ADCY5, BECN1, ADRA1D, KMO, SP8, MRAP, RPS6KA5, CDC5L, CAMKK2, NPSR1, PANX1, MGLL, APOD, XPNPEP1, ITGA2, ADGRG1, EPHA7, HSPA1A, DNMT1,
NRP2, ANOS1, ABCC8, NEUROG1, PROKR2, DDIT3, RPS6KB1, GLP1R, LHX9, FKTN, AADAT, ELANE, PSD, IL1RN, DLST, SLC8A1, KCNK9, COPS2, LDLR, CDH8, REST, RBM10, GALC, DTNA, ADCY3,
THY1, DYRK1A, NOTCH4, PTH2R, SSTR1, TCEA1, AVPR1A, SLC11A2, HIF1A, DNM1L, EPHB2, AMT, BHLHE41, ACO2, AHSG, NOTCH3, ITPR3, HEXA, HDAC2, CRYAB, SNCG, CHRNA7, ZNF804A, TFRC, RCVRN,
G6PD, AGT, EFNA2, OXR1, GH1, SLC1A6, SNCAIP, AGER, HTR2A, GRIN3A, IRF6, ADRB1, PMCH, SACS, KCNJ10, RGS7, APBB1, CNTNAP2, BCL11B, PLCB1, OTP, GPR162, APLP2, IL1R1, FEV,
FGFR2, HCRTR2, APEH, GPR88, RASD2, MDH1, DLL1, PTPN3, TMEM245, NLE1, APLP1, TMTC1, GALR3, CACNA1B, DSCAM, BCL2L11, NRXN1, HSP90AA1, ARX, AGAP2, GPR50, CASK, FLNA, MRPS7, NOG,
ADK, SEMA6C, CXCL12, CACNA1C, GRIK2, OCLN, WNT3A, SCN2A, PPP4C, SRPX2, ROBO1, PTCH1, TRNAU1AP, SOCS2, ATF4, MTR, TTR, CYP19A1, FTO, ADRA1B, WWC1, NRN1, CTNND2, SLC2A1, RB1,
AVPR1B, DSE, UBB, PARK7, ADCY7, WNT8B, IGF1R, CCL2, RACK1, ZFYVE26, MDH2, RGS9, ADRA1A, SLC8A2, PCDH11X, BMP4, GCK, HTR5A, SCGN, IARS1, ADCY9, CDH4, BCAN, AMER1, SLC16A2,
NFE2L2, CD4, ADM, OPHN1, CLDN5, SV2B, NMB, OLIG1, THAP1, ENO1, SERPINE2, CHST3, TLR4, PKM, DCTN1, CHRNA5, SNAP91, NCS1, ST8SIA4, PNMA2, CALY, PLP1, GJB6, PCDH17, UBC,
PRLR, CHGB, WNT1, DAG1, OPA1, GSX1, VAPA, PPP3CA, PPP3CC, NRP1, HAP1, ADCY4, KIDINS220, SGCE, PCSK1N, ARRB2, ARRB1, ARHGEF9, SGK1, CNTN6, PAX2, KIAA0319, VEGFA, CHRNB2, ASPM,
CACNA1A, TRPC3, PDE4D, PRKAR2B, STX8, ACP3, NDEL1, DCLK1, EFNA3, RPS27A, ABCB1, SYNPO, GLI1, QRFP, POU3F2, CTSS, CHMP2B, LPP, UNC13A, ELAVL3, RORA, LIMK1, SNAPIN, HTR1B, SLC17A5,
HMOX2, GABRA1, EIF2S1, ZBTB18, HTR1F, GABRA5, CRHBP, OGDH, SYT2, HCN4, TAT, ST8SIA2, TYRO3, TNFRSF1A, CX3CR1, PAGE5, SIRT2, CHRM4, CDKL5, CHRFAM7A, HSPA5, ANKK1, PTGS1, GABRA2, STX1B,
STAR, ADRB2, DNAAF4, MAPK1, GABRA4, MTNR1A, SPA17, HAND2, KCNC4, ADRA2B, GHR, NCOA1, PPP1CA, KCNJ4, THOP1, EDN3, NMS, STXBP1, GOT2, DLD, ATG7, AMPH, PCDH11Y, MOG, IRS1,
OGG1, LRPAP1, ADCY6, FGFR3, NR0B1, CABIN1, PGLYRP3, MMP2, ICAM1, SSTR3, SHANK2, AGTR1, DCDC2, CUX2, ARNT2, DCC, SYNGAP1, CASP6, LRP5, PRSS3, STAU1, PTGES, PROX1, MYEF2, NEUROD6,
CFD, CDK5RAP2, RGS7BP, CELSR3, WFS1, EEF2, TFAM, RET, IMPA1, SSTR4, NPFFR1, NPPC, PAM, GABRD, DAOA, ZHX2, CCND1, NELL2, QRFPR, TRPC4, NKX2-2, PLA2G6, ELP1, PDE5A, POLG,
SORT1, MT3, MCPH1, NAA50, KCNJ12, DICER1, APLNR, F2, NAA10, B3GAT1, MC2R, OMG, EGFR, POU3F3, NEO1, PPP1R12A, SIM2, CNTFR, ANPEP, FOXB1, MFN1, PPIF, DNAJB1, POU4F1, SNED1,
SPG21, DKK1, CSPG5, TAC3, KLK15, SEPTIN5, GFI1, CAMK1, CPEB1, MAPK9, NR2E1, PDE4B, SRF, VPS13A, EGR4, RND2, NPB, IL2, PTPN1, TOR1A, FASN, SYNPR, CLIP1, EZR, KIF17,
PKLR, SERPINA2, TSHB, GOT1, NSG1, TXNL4B, SLC6A7, TYR, CABP1, FOXO1, SLC7A11, PPP1CB, MAP1A, IGF2, MANF, NFKBIA, APAF1, VAMP1, LMX1A, P2RX2, PSAP, TRPC7, HRH2, SPAST, IDH1,
PPP2CA, GLUD1, NDE1, DNMT3B, NT5C1A, NR4A1, EPHB1, GHRHR, AGPS, NPAS3, LXN, KCNA6, CASR, PGPEP1, SRGAP3, CLN3, HRAS, IRS2, XIAP, DDO, LHX1, ADCY10, MAP6, TAAR1, SPTBN4,
GPR37, SYNJ1, KCNAB1, ANK1, DIO3, ADO, PLXNA4, TUBB2B, SLC29A1, METTL13, DPYSL5, PNKD, CDH7, POU3F4, PPP1CC, TOMM40, FGF17, MEF2C, FOSL2, UBE2K, MMUT, PLK2, SPTAN1, NPAT, LMX1B,
PAH, UNC13B, FKBP1A, PPT1, CUX1, CX3CL1, HDAC1, EFNB1, EGR2, FUT4, HSD3B1, MYRF, ATP11A, ACP4, RIMS1, PPP5C, ACKR5, LRRTM2, SYVN1, PFKM, MC1R, PLG, PTS, RPS6, IDO1,
HIP1, TRPC1, HSD11B1, ANXA5, DPYSL4, CACNA1H, NAPEPLD, ADCYAP1R1, CYP46A1, GBA1, HDAC5, HMGB1, PAK3, STRN, FOSL1, TXN, SMPD1, HTR1D, PHLPP1, NPC1, VSNL1, JUND, PITX1, GPM6A, VCP,
EFHD1, CDH6, CSNK1E, GPR6, SLC25A12, PCLO, CTTN, KCNB2, PACSIN1, FZD1, SIK1, HGFAC, TRPV4, JAG2, ARF6, NAT1, HTN3, KIF3A, GDA, SYT10, PPEF1, SCN10A, PCSK1, MDK, SLC1A5,
YWHAE, CBLN1, PSMC6, TMEM11, LHX8, CDH19, DLX6, MYO5A, TRHDE, CC2D1A, LINGO1, VIPR2, LATS1, PANK1, RPS6KA1, NEXN, KLF10, SLC30A1, CHRM3, PDE2A, KCNJ8, SOX3, NOS2, CDNF, MT1M,
HTR4, NEGR1, CASP2, KALRN, SLC25A3, DRD5, FOLH1, RYR3, CALR, FOXA2, LRRTM1, NTRK3, FOXP1, RANBP3, SORL1, WDR62, SLC38A1, CD44, NTNG2, CPT1C, XBP1, PRSS50, PDPN, PPP3CB, NEUROD4,
PPP6C, CRTC1, DNMT3A, TMEM106B, KCNJ2, GABRB2, SEMA3C, P2RX4, CAV1, MTNR1B, SH2B1, ACTN2, ARHGEF12, BOC, DBX1, FASLG, PYGL, IDH2, ARPP21, KCNJ6, LMO4, ATXN2, PDSS1, ATIC, NECTIN1,
EIF4E, PAF1, NHLH2, CNIH2, GUCY2D, PYGM, NPEPPS, SPTA1, GABRB3, CTSC, H4C3, H4C2, H4C1, H4C6, H4C5, H4C4, H4C12, H4C11, H4C9, H4C8, TPM1, H4C15, H4C14, PPP2CB, SOD1,
RPH3A, PRLHR, H4C13, H4C16, ZEB2, LGALS1, MSN, ASPA, TRPC6, RD3, ALDH1A1, NAGLU, CPEB3, GRK2, NRXN3, PDE1B, HDAC4, PYGB, VIPR1, SLC2A2, RDX, GAMT, CPA6, FST, BHLHE22,
SMO, FAT1, IL10, LOX, CDK4, MRI1, TARP, GUSB, SCG5, NFASC, LRRC7, EDNRA, RBP3, SV2C, PTK2B, AACS, MCM8, EPOR, HAND1, NR1D1, XRCC6, TMOD2, CACNA1G, PCDH10, PLXNB1,
MDGA1, NPTN, NTSR2, TBX1, VAX1, DMBX1, CNOT1, SLC5A7, FGF20, RGS10, SHBG, DDN, MLX, KCNH5, MC5R, HSPA1B, RAB3GAP1, SOX1, FDX1, PPP3R1, IL1RAPL1, GUK1, SHC3, BMP7, HCN3,
CST3, THRA, VDAC1, PCDH9, MPO, NADK, TIAM2, TFF2, LGALS4, KCNJ9, ENPEP, PDHA1, INCA1, MFN2, AKT3, SSTR5, KCNJ3, ENTPD1, PFN2, MAS1, DAP, GJC1, B4GALNT1, CYLD, UNC5A,
PRIMA1, ROBO3, FKBP4, PDE1A, MAPK10, PLEK, COX20, DNPEP, SLITRK5, TAGLN3, BMAL1, SCTR, KCNK2, PGRMC1, HSPA9, HNF4A, SDC3, KLK4, IGBP1, PAK1, SORCS2, SLC4A10, EPO, CBLN2, SIX6,
PKN1, PLXND1, IFNA1, AP2M1, ATP6V0C, NAIP, RGS14, DGCR8, REM2, BAIAP2, PLXNA3, NTM, NDUFV2, NDN, SUMO3, TACR2, UBA52, IL18, DUSP6, HLA-DOB, MEIS2, PPARA, DUSP1, KCNK4, PRDX2,
CXCR4, WNT5A, SMPD2, HDAC6, TIAM1, ALDOC, FXR2, COX4I1, NAT2, DLGAP3, TNS1, AP1M2, ENTPD3, PDXK, PLA2G4A, PGC, SEMA3E, DARS1, CLN6, GJB1, NPTX1, WNT7B, ALOX5, PICALM, PPIA,
QDPR, PRSS21, CLN8, EFNB2, CPB1, ARF3, TDO2, BTNL2, AFDN, CLEC3B, SCX, HPRT1, FTCD, CD59, ATP2B2, ID2, ATF3, AGA, CEND1, ERVW-1, CCL3, ATP6AP1, SLC12A5, MARK2, LMNB1,
VPS35, SH3GL2, LARS1, NCSTN, ASTN1, ACD, WARS1, YWHAH, CNTNAP1, TSC1, NR4A3, NFIA, RIPK1, BCO1, TAF1, FGF14, VSX2, DBT, RIPK4, SUMO2, CYP2D6, TFAP2A, MECOM, DIABLO, DHCR7,
EOMES, RAB8B, SULT1A1, SAR1A, ATF6, RND1, ATP2B1, BLVRA, GRPR, QPCT, RGS8, NFATC4, SDC2, PTPRF, GDI1, ARPP19, KYNU, PHB1, SLC25A14, GSN, GABARAP, CD200, EDNRB, SP4, PROM1,
PC, DTNB, SEZ6, GNB5, SULT1A4, NOC2L, TNFRSF1B, DAGLA, SOX11, GPR39, ATM, DHCR24, FRZB, FSCN1, SOX10, PDC, ITPKA, MMP12, PRDX6, MAP2K4, HTR7, TPP1, MOBP, NRL, VCAN,
PISD, SLC10A4, CLN5, AFP, ZNF503, CDK5R1, UBE2S, SIRT5, TNFRSF19, RGMA, TLK2, AVPR2, UCHL1, LHX3, WDR20, ZDHHC17, SQSTM1, GAN, CCR5, KYAT1, ARHGAP32, RNPEP, HSP90B1, EMG1, CHRNA3,
ADORA3, HELT, CCND2, FURIN, NPVF, NDRG2, MAB21L2, PCP4, KCNK10, EPHA3, REL, THRB, PDE7B, A1CF, PTPN5, SEMA6A, ATXN7, TAMALIN, SURF1, CKAP2, C19orf12, CDON, VPS72, ADIPOR1, PRSS12,
SEMA7A, JPH3, ARFGEF2, PITX2, MTHFR, ATG5, MAP3K12, IFITM3, ADAM17, NPAS1, MAP2K1, COA8, UNC5D, KCNQ5, ITM2B, KIRREL2, BBS2, PROS1, KIF1A, AP1G1, HSF1, MIF, RASGRF2, RAC2, CHRD,
RETN, LIPC, UNC5C, CTBP2, CYP2E1, CTSA, ATP1A3, ENTPD5, PSPN, SEMA4D, FBXO17, EXT1, BMAL2, CXXC5, LAMB2, DYNLT1, EFS, GABRG2, SNORA29, LRP2, SLC22A3, SRY, IRF2BPL, MMP3, NUMB,
TXNRD2, NEDD4, NPBWR2, AUTS2, C1QB, RAB8A, ENDOG, BHLHE40, PSMB4, CDR1, MBOAT4, RAP2B, RAB1B, DLGAP1, IREB2, KDM5C, YWHAG, NHLRC1, STAT1, POU4F2, ARHGAP18, LYZ, WNT7A, GFRA1, TRPM7,
DVL1, POMGNT1, APPL1, PRKCI, GLUD2, QPRT, AGO2, SH3RF1, ZCCHC12, BARHL2, DBP, MLYCD, STIP1, SERF1A, SERF1B, IFNB1, PRG4, KCTD12, GLRA3, QKI, CSN3

Set: forebrain
The anterior of the three primary divisions of the developing vertebrate brain or the corresponding part of the adult brain that includes especially the cerebral hemispheres, the thalamus, and the hypothalamus and that especially in higher vertebrates is the main control center for sensory and associative information processing, visceral functions, and voluntary motor functions. (BRENDA Tissue and Enzyme Source Ontology, BTO_0000478)
